combined immunodeficiency
Xenopus tropicalis, Alliance of Genome Resources disease annotations

A primary immunodeficiency disease that involves multiple components of the immune system.

Identifier: DOID:0111962
Parent terms: is a primary immunodeficiency disease
Child terms with annotated genes: combined immunodeficiency and megaloblastic anemia with or without hyperhomocysteinemia (1); B cell and dendritic cell deficiency (1); T cell, B cell, and NK cell deficiency (5); monocyte, dendritic cell, and NK cell deficiency (1); immunodeficiency 12 (1); immunodeficiency 55 (1); immunodeficiency 50 (1); immunodeficiency 33 (1); immunodeficiency 71 (1); immunodeficiency 72 (1); immunodeficiency 73b with defective neutrophil chemotaxis and lymphopenia (1); immunodeficiency 73c with defective neutrophil chemotaxis and hypogammaglobulinemia (1); immunodeficiency 73a with defective neutrophil chemotaxis and leukocytosis (1); combined cellular and humoral immune defects with granulomas (2); severe combined immunodeficiency (33); combined T cell and B cell immunodeficiency (25)
Evidence codes: IEA electronic annotation

Associated genes (1):
- copg1 (COPI coat complex subunit gamma 1): implicated via orthology, IEA based on Copg1 (Mmu)

Further genes annotated to more specific terms (69):
ada, ada.2, ak2, arpc1b, bach2, bcl10, bcl11b, card11, carmil2, cd3g, cd40, cd40lg, ciita, coro1a, ctnnbl1, ctps1, dclre1c, dock2, fermt3, foxn1, gins1, hyou1, icoslg, ikbkb, ikbkg,
il21r, il2rg, il7r, irf8, itgb2, ivns1abp, jak3, lck, lig4, LOC100495962, LOC116406716, magt1, malt1, map3k14, msn, mthfd1, nckap1l, nhej1, orai1, pgm3, pik3r1, pnp, pold1, pold3, prkdc,
psmb7, psmb7.2, ptprc, rac2, rag1, rag2, rasgrp1, rasgrp2, relb, rfx5, rfxank, rfxap, stim1, tap1, tap2, tapbp, tlr8, tnfrsf4, zap70
